Organism: Rattus norvegicus
Source: Rat Genome Database disease ontology annotations
Evidence codes: ISO sequence orthology; ISS sequence or structural similarity

Genes annotated directly (1):
- Phkb (phosphorylase kinase regulatory subunit beta): ISO from CTD; ISO from OMIM; ISO from ClinVar PMID:16199547; 1 more

Disease: glycogen storage disease IXB
A glycogen storage disease IX characterized by autosomal recessive inheritance of hepatomegaly, short stature, hypotonia and accumulation of glycogen in both liver and muscle, without clinical symptoms, that has material basis in compound heterozygous mutation in the PHKB gene on chromosome 16q12.
Identifier: DOID:0111041
Synonyms: glycogenosis due to liver and muscle phosphorylase kinase deficiency; glycogenosis of liver and muscle, autosomal recessive; glycogenosis type 9B; glycogenosis type IXb; glycogen storage disease type 9B; glycogen storage disease type IXb
Parent terms: is a glycogen storage disease IX
